# Mcf2

Organism: Mus musculus
Source: miEAA, NPInter mature

microRNAs (14):
- mmu-miR-694
- mmu-miR-1928
- mmu-miR-338-3p
- mmu-miR-875-3p
- mmu-miR-103-3p
- mmu-miR-21a-3p
- mmu-miR-183-3p
- mmu-miR-706
- mmu-miR-203-3p
- mmu-miR-494-3p
- mmu-miR-466g
- mmu-miR-221-3p
- mmu-miR-107-3p
- mmu-miR-222-3p
